# GOBP_POSITIVE_REGULATION_OF_PROTEASOMAL_PROTEIN_CATABOLIC_PROCESS

Organism: Homo sapiens
Source: MSigDB 2026.2.Hs, GO biological process

positive regulation of proteasomal protein catabolic process

Members (111):
- AKT1 (AKT serine/threonine kinase 1)
- ATXN3 (ataxin 3)
- ATXN3L (ataxin 3 like)
- AXIN1 (axin 1)
- AXIN2 (axin 2)
- BAG2 (BAG cochaperone 2)
- BAG6 (BAG cochaperone 6)
- BBS7 (Bardet-Biedl syndrome 7)
- BCAP31 (B cell receptor associated protein 31)
- CAV1 (caveolin 1)
- CBFA2T3 (CBFA2/RUNX1 partner transcriptional co-repressor 3)
- CCDC6 (coiled-coil domain containing 6)
- CDC20 (cell division cycle 20)
- CDC20B (cell division cycle 20B)
- CEBPA (CCAAT enhancer binding protein alpha)
- CLU (clusterin)
- COP1 (COP1 E3 ubiquitin ligase)
- CSNK1A1 (casein kinase 1 alpha 1)
- CSNK1D (casein kinase 1 delta)
- CSNK1E (casein kinase 1 epsilon)
- DAB2 (DAB adaptor protein 2)
- DAB2IP (DAB2 interacting protein)
- DDA1 (DET1 and DDB1 associated 1)
- DDRGK1 (DDRGK domain containing 1)
- DET1 (DET1 partner of COP1 E3 ubiquitin ligase)
- DNAJB2 (DnaJ heat shock protein family (Hsp40) member B2)
- DVL1 (dishevelled segment polarity protein 1)
- ECSCR (endothelial cell surface expressed chemotaxis and apoptosis regulator)
- ELOB (elongin B)
- FBXW7 (F-box and WD repeat domain containing 7)
- FBXW8 (F-box and WD repeat domain containing 8)
- FMR1 (fragile X messenger ribonucleoprotein 1)
- FZR1 (fizzy and cell division cycle 20 related 1)
- GABARAP (GABA type A receptor-associated protein)
- GSK3A (glycogen synthase kinase 3 alpha)
- GSK3B (glycogen synthase kinase 3 beta)
- HAMP (hepcidin antimicrobial peptide)
- HECTD1 (HECT domain E3 ubiquitin protein ligase 1)
- HERPUD1 (homocysteine inducible ER protein with ubiquitin like domain 1)
- HSPA1A (heat shock protein family A (Hsp70) member 1A)
- HSPA1B (heat shock protein family A (Hsp70) member 1B)
- HSPBP1 (HSPA (Hsp70) binding protein 1)
- KCNE2 (potassium voltage-gated channel subfamily E regulatory subunit 2)
- KEAP1 (kelch like ECH associated protein 1)
- KLHL40 (kelch like family member 40)
- LRRK2 (leucine rich repeat kinase 2)
- MAPK9 (mitogen-activated protein kinase 9)
- MDM2 (MDM2 proto-oncogene)
- MTOR (mechanistic target of rapamycin kinase)
- NEURL3 (neuralized E3 ubiquitin protein ligase 3)
- NFE2L2 (NFE2 like bZIP transcription factor 2)
- NKD2 (NKD inhibitor of Wnt signaling pathway 2)
- NOP53 (NOP53 ribosome biogenesis factor)
- NUB1 (negative regulator of ubiquitin like proteins 1)
- NUPR1 (nuclear protein 1, transcriptional regulator)
- OSBPL7 (oxysterol binding protein like 7)
- PABIR1 (PP2A Aalpha (PPP2R1A) and B55A (PPP2R2A) interacting phosphatase regulator 1)
- PABIR2 (PABIR family member 2)
- PABIR3 (PABIR family member 3)
- PAQR3 (progestin and adipoQ receptor family member 3)
- PIAS1 (protein inhibitor of activated STAT 1)
- PLK1 (polo like kinase 1)
- PLK3 (polo like kinase 3)
- PPEF1 (protein phosphatase with EF-hand domain 1)
- PRICKLE1 (prickle planar cell polarity protein 1)
- PRKN (parkin RBR E3 ubiquitin protein ligase)
- PSEN1 (presenilin 1)
- PSMC2 (proteasome 26S subunit, ATPase 2)
- PSMC3 (proteasome 26S subunit, ATPase 3)
- PSMC5 (proteasome 26S subunit, ATPase 5)
- PSMC6 (proteasome 26S subunit, ATPase 6)
- PSMD10 (proteasome 26S subunit, non-ATPase 10)
- RACK1 (receptor for activated C kinase 1)
- RAD23A (RAD23 nucleotide excision repair protein A)
- RBX1 (ring-box 1)
- RCHY1 (ring finger and CHY zinc finger domain containing 1)
- RFPL1 (ret finger protein like 1)
- RNF180 (ring finger protein 180)
- RNF185 (ring finger protein 185)
- RNFT1 (ring finger protein, transmembrane 1)
- RNFT2 (ring finger protein, transmembrane 2)
- SET (SET nuclear proto-oncogene)
- SGTA (small glutamine rich tetratricopeptide repeat co-chaperone alpha)
- SH3RF2 (SH3 domain containing ring finger 2)
- SIK2 (salt inducible kinase 2)
- SIRT1 (sirtuin 1)
- SIRT2 (sirtuin 2)
- SIRT6 (sirtuin 6)
- SMAD7 (SMAD family member 7)
- SOCS4 (suppressor of cytokine signaling 4)
- SOCS5 (suppressor of cytokine signaling 5)
- STUB1 (STIP1 homology and U-box containing protein 1)
- SUMO1 (small ubiquitin like modifier 1)
- SUMO2 (small ubiquitin like modifier 2)
- TAF1 (TATA-box binding protein associated factor 1)
- TF (transferrin)
- TMEM259 (transmembrane protein 259)
- TMTC3 (transmembrane O-mannosyltransferase targeting cadherins 3)
- TMX1 (thioredoxin related transmembrane protein 1)
- TREM2 (triggering receptor expressed on myeloid cells 2)
- TRIB1 (tribbles pseudokinase 1)
- TRIB2 (tribbles pseudokinase 2)
- TRIB3 (tribbles pseudokinase 3)
- UBQLN1 (ubiquilin 1)
- UBQLN2 (ubiquilin 2)
- USP13 (ubiquitin specific peptidase 13)
- USP5 (ubiquitin specific peptidase 5)
- VCP (valosin containing protein)
- XBP1 (X-box binding protein 1)
- ZER1 (zyg-11 related cell cycle regulator)
- ZYG11B (zyg-11 family member B, cell cycle regulator)

Exact source: GO:1901800
